Organism: Mus musculus
Source: Gene Ontology annotations
Aspect: cellular component
Evidence codes: IDA direct assay; IEA electronic annotation; IPI physical interaction; ISO sequence orthology

Genes annotated directly (2):
- Pkd1: part of, IDA PMID:11901144; IPI PMID:11901144; IDA PMID:25405894; IEA; 1 more
- Pkd2: part of, IDA PMID:11901144; IPI PMID:11901144; IDA PMID:25405894; IEA; 1 more

GO term: polycystin complex
A stable heterodimeric complex composed of polycystin-1 and polycystin-2.
Identifier: GO:0002133
Parent terms: is a protein-containing complex
